Organism: Homo sapiens
Source: DisGeNET, curated associations
Class: Finding

Associated genes (5):
- DDX6 (DEAD-box helicase 6): score 0.30; GENOMICS_ENGLAND; 1 papers
- L1CAM (L1 cell adhesion molecule): score 0.30; CTD; 1 papers
- SOD1 (superoxide dismutase 1): score 0.30; CTD; 1 papers
- MSL3 (MSL complex subunit 3): score 0.30; CTD; 1 papers
- TTC19 (tetratricopeptide repeat domain 19): score 0.30; CTD; 1 papers

Disease: Gait, Unsteady
UMLS: C0231686
